# Zfp91 (zinc finger protein 91)

Organism: Mus musculus
Source: DoRothEA, low-confidence levels D and E
Confidence scale: A (highest, curated) to E (lowest, predicted from motifs or co-expression)

Confidence E, positive mode of regulation (1037):
Ctcf, Arfgap3, Mmgt1, Slc4a1ap, Cdv3, Twf1, Sar1b, Ddx46, Rnaseh1, Plekha3, Bmpr2, Mtmr6, Lrrc58, Itch, Usp12, Hmgxb4, Actl6a, Rps6ka3, Chmp3, Ccdc47, Pip5k1a, Mcph1, Ppp4r1, Ahctf1, Trim33,
Cul5, Zmynd11, Kpnb1, Azin1, Abhd13, Senp1, Zc3h11a, Tsg101, Yipf6, Chuk, Med14, Pabpc1, Calcoco2, Lsm14a, Eif4ebp2, Egln1, Srsf4, Slc38a1, Cops2, Rwdd4a, Ak3, Atmin, Ube2j1, Sec22b, Wdr26,
Usp14, Pds5a, Rock2, Mier1, Ggnbp2, Dhx29, Cdc42se2, Strn, Arfgef1, Ywhab, Sap130, Fdx1, Rtl8a, Thumpd3, Rbsn, Upf2, Usp24, Baz1b, Oxsr1, Eif5b, Rybp, Zc3h15, Srfbp1, Actr8, Fndc3b,
Mtor, Prdm4, Kdsr, Hdac2, Kctd20, Nup153, Rab21, Ssbp1, Rap1a, Kpna6, Stam, Derl1, Eif3m, Kat5, Ppp6r3, Pcnx1, Mcfd2, Hspa13, Fbxw2, G3bp2, Tmed8, Ahcyl1, Dync1li2, Uprt, Fam177a2,
Ccny, Cers6, Tars1, Dennd5a, Csnk1a1, Adss, Arcn1, Gtpbp4, Thrap3, Ube2d3, Tmem248, Sel1l, Itgb1, Nus1, Opa1, Slu7, Son, Arl8b, Top2b, Pspc1, Psmd7, Zyg11b, Larp7, Ppp4r3a, Usp38,
Krr1, Gsk3b, Heca, Rnf168, Map2k4, Dars1, Sf3b2, Cdc42, Gng10, Fam91a1, Mtrf1l, Dph3, Gapvd1, Dpp8, BC005624, Atp13a3, Rmp64, Naa35, Cebpz, Rbm17, Slc9a6, Nckap1, Otud4, Ccdc91, Kcmf1,
Cdc50a, Nfx1, Mex3c, Dcun1d1, Ube2g1, Rnf138rt1, Brms1l, Csl, Zfp148, Golga4, Cul2, Nucks1, Ssb, Degs1, Pcgf5, Faf2, Jak1, Klhl5, Paqr3, Commd2, Ppm1b, Ddx3x, Pias1, Eif4enif1, Adam17,
Csnk2a1, Desi2, Ddx19b, Cast, Tex2, Ankrd28, Nsmce1, Pik3ca, Dnajc2, Aimp1, Mapk1, Mmadhc, Fbxo11, Entpd4, Arl5a, Pcgf6, Dld, Brap, Itprid2, Cbx3, Rmc1, Ankrd12, Ppig, Dnajc21, Prkar1a,
Prkar2a, Dnajc8, Wrn, Tnks, Fam98a, Rab5a, Zfp106, Ublcp1, Mcmbp, Sumo3, Cipc, Samtor, Zdhhc20, Septin10, Fastk, Trappc10, Rab7, Bag5, Ipo7, Slain2, Ccng1, Morf4l1, Tpp2, Pdxdc1, Eif5,
Psmd11, Sae1, Slc72a1, Adam10, Bnip2, Btbd1, Hnrnpll, Zfr, Pitpnb, Sptlc1, Tmem183a, Gid4, Utp11, Dym, Cdc73, Birc6, Tmx1, Pak2, Vps37a, Top1, Senp2, Copa, Supt6, Ptp4a2, Agtpbp1,
Psmd5, Vps26a, Nkapd1, Ankrd40, Ccdc25, Gna13, Ythdf1, Kpna3, Vamp7, Dimt1, Dnaja2, Styx, mt-Nd3, Amotl1, Btbd10, Cpsf2, Zbtb2, Bach1, Ubap1, Usp8, Tmx4, Dlg1, Kras, Nf1, Snap29,
Pggt1b, Bclaf1, Vps26c, Smad4, Lactb, Dnajc7, Tmed7, Ppdpf, Snx19, Rpp14, Suds3, Arl13b, Wnk1, Tmf1, Alkbh7, St13, Rnf138, Ythdf2, Rprd1a, Usp47, Adam9, Pafah1b2, Ubr1, Pum1, Abcf2,
Sf3a3, Rab12, Nmd3, Rhoa, Trp53bp2, Snrnp27, Cep350, Sec23a, Supt16, Glrx3, Clint1, Nipa2, Ncbp2, Sp3, Slc25a46, Rnf4, Ddx6, Smc3, Cdc5l, Ss18, Gfm1, Chmp4b, Sirt1, Btbd2, Rnf6,
Rsf1, Ktn1, Rngtt, Rsbn1, Ube2k, Usp32, Dcp1a, Cwc27, Sgpp1, Gtf2f2, Serbp1, Nup88, Wdr43, Metap2, Zfp664, Plaa, Srp72, Ireb2, Golga5, Tnpo1, 4921524J17Rik, Ufsp2, Ltap1, Acbd5, Aqr,
Wasl, Fem1b, Usp39, Pbrm1, Nudcd2, Lypla1, Elk4, Rc3h2, Btf3l4, Pik3c2a, Pnpla8, Tm9sf3, Rad23b, Zfyve9, Dcaf10, Tank, Phf20, Rnf41, Fastkd2, Hipk3, Slc25a32, Hnrnpa2b1, Vapb, Copb1, Ndc1,
Haus6, Spart, Eps15, Josd2, Psmd12, Ube3c, Fbxo28, Atad1, Mtmr9, Prnp, Fam204a, Trim37, Pdcd10, Zfp143, Tpr, Opn1sw, Phpt1, Rab22a, Pikfyve, Clpx, Syncrip, Pcmt1, Larp1b, Sppl2a, Rbbp4,
Prelid3b, Nanp, Sos2, Abraxas2, Ppp2cb, Snip1, Riok2, Klhdc10, B230219D22Rik, Utp15, Ensa, Etf1, Sbds, Khdrbs1, Polr3c, Grsf1, Txnrd1, Epm2a, Rev3l, Tfam, Dcaf1, Nudt15, Mapk1ip1l, Terf2, Bltp3b,
Ankrd17, Arxes2, Ate1, Ide, Gnb1, Gtf2h1, Spag1, Ipo8, Tmem167b, Smc2, Rassf8, Hbs1l, Rabgap1, Cpne3, Nsrp1, Sec63, Ythdf3, Shoc2, Prrg1, Ubxn4, Ola1, Dyrk1a, Hnrnpk, Lpgat1, Pdlim5,
Rras2, Chrac1, Efcab14, Setx, Cct2, Wbp4, Osbpl8, M6pr, Trappc1, Ddx50, Amd1, Fnip1, Bod1l, Rad21, Hat1, Smndc1, Osbp, Hectd1, Ralbp1, Cct6a, Prkd3, Agfg1, Arhgap5, Cand1, Recql,
Rrn3, Sbno1, Brd7, Pdzd8, Zfp639, Tcea1, Cmss1, Ranbp9, Foxj3, Ppcdc, Dhx36, Atg5, Ppp2r2a, Slc35e1, Csgalnact2, Taok3, Ppp1r15b, Smap1, Mrps10, Lrpprc, Dennd4a, Ppfia1, Ddx21, Slc30a5, Arih1,
Trip11, Ice1, Sin3a, Atrx, Pcnp, Ube2d1, Lyrm2, Dctn4, Eif2a, Ncor1, Gmps, Api5, Aff4, Cops3, Kpna1, Arnt, Trappc8, Itgav, Hspa14, Ddx42, Plrg1, Sec23ip, Zbtb11, Tbk1, Mapk1ip1,
Rab2a, Stag2, Mettl8, Mbtps2, Eny2, Ube2a, Hspa9, Vbp1, Bltp3a, Cab39, Ubp1, Lrr1, Arih2, Yaf2, Rab6a, Ube2d2a, Larp4, Otud7b, Hipk1, Slc36a4, Mbnl1, Pa2g4, Foxn3, Rtn3, Gng12,
Enox2, Vamp3, Ubr5, Eif4e, Rtl8c, Idh3a, Amd2, Ralgapb, Dnajc24, Mbd2, Mrpl19, Chlsn, Fbxo45, Mob1a, Mtpap, Snx25, Rsrc1, Atg4a-ps, Xrcc5, Mapk9, Smarca5, Abce1, Rnf11, Rnf145, Dhx32,
Usf3, Usp7, Tmem184c, Rps6kb1, Asnsd1, Ppp4r3b, Golga7, Fbxo21, Eaf1, Ppp2r5c, H2az2, Ankrd13c, Pptc7, Usp25, Rab3gap2, Slc30a6, Ubxn2a, Akirin1, Ccdc126, Aggf1, Smc1a, Snw1, Strap, Rbm27, Armc8,
Sar1a, Snx4, Glud1, Tmem131, Usp1, Fam177a, Bpnt2, Appl1, Ddx19a, Capzb, Reep3, Riok1, Crk, Mfn1, Amfr, Galnt1, Dnajc3, D1Pas1, Mpnd, Golt1b, Cul4a, Tmed10, Set, Ppp2ca, Zfp770,
Mbtps1, Atp6v0a2, Sfmbt1, Cdk12, Vkorc1l1, Nono, Kif1b, Mkrn2, Cyld, Abcb7, Eloa, Chmp2b, Gns, Nucleolin, Atg3, Psme4, Smad2, Fam20b, Sde2, Slc71a2, Dync1li1, Hcfc2, Rrp15, Rb1cc1, Zfp317,
Fbxw11, Zranb1, Pgrmc2, Bloc1s6, Cpd, Klhl20, Nup160, Gtf3c4, Pex1, Ap3m1, Gbe1, Dnph1, Haao, Tmem256, Dhx40, Tgfbrap1, Bcap29, Ecpas, Setd7, Cdyl, Rrm2b, Ccnk, Patl1, Chchd3, Entpd4b,
Usp16, Naa15, Taf2, Tiprl, Cnbp, Parl, Ap1g1, Ppp2r5e, Setd3, Prkra, Rab3gap1, Rnf14, Lsm12, Rpap3, Hnrnpa0, Ube2r2, Arxes1, Tax1bp1, Pola1, Setd2, Chm, Dctn6, Bltp2, Vps13d, Atp6v1c1,
Msantd3, Nsmaf, Hnrnph2, Ptpn11, Lin54, Zbtb35, Atf6, Tnks2, Atxn1l, Stau1, Vcpip1, Bcl2l13, Slbp, Tor1a, Ilrun, Ubr3, Dnm1l, Snap23, Prkaa1, Srpk2, Scyl2, Yrdc, Exoc5, Dr1, Rab1a,
Hmgb1, Mycbp2, Thoc2, Utp4, Med1, Anxa7, Caprin1, Nudt21, E2f6, Usp34, Mtdh, Mtmr2, Ncoa6, Ik, Ino80, Kctd9, Ppp6c, Ppp1r2, Ranbp2, Cyb5r4, Topbp1, Stx12, Trim44, Anp32e, Palb2,
Ddx20, 1110059G10Rik, Prkdc, Mrfap1, Atp2a2, Ipo5, Hnrnpul1, Srpk1, Yme1l1, Cfap97, Mfsd6, Ciao1, Paip2, Nedd1, Nek4, Zfp800, Tmed2, Nars1, Hspa4, Mrpl3, Capza2, Ywhag, Eif3j2, Vta1, Riok3,
Asxl2, Ubqln1, Eif4g2, Fyttd1, Qki, Rnf139, Hnrnpr, Tapt1, Mtrr, D5Ertd579e, Sec24b, Rif1, Nup98, Eif3j1, Map2k1, Ppp1r8, Rwdd1, Kif5b, Xpo7, Uhmk1, Dennd6b, Psmd6, Dnttip2, Tasor2, Dis3,
Taf3, Rnf141, Rlim, Tmem38b, Dazap2, Ostm1, Nbn, Naa30, Tead1, Zfand6, Cul1, Camsap2, Pgls, Degs1l, Ergic2, Lrp12, mt-Cytb, Actr2, Faf1, Ccdc50, Fam168b, Ddx52, Dhx15, Spire1, Csnk2a2,
Tlk2, Uso1, Kif2a, Uevld, Nae1, Immt, Wac, Nudcd1, Serinc3, Larp1, Zhx1, Xrn2, Bud31, Smu1, Cdc27, Ddx18, Lrrc42, Eif4g3, Eif3a, Taok1, Gigyf2, Ppp3cb, Xpot, Acbd3, Arfgef2,
Canx, Jade3, Cnot7, Usp9x, Vezf1, Selenoi, Mib1, Seh1l, Arhgef12, Serinc1, Septin2, Prpf18, Evi5, Ccdc117, Uri1, Mtrex, Sharpin, Tbc1d15, Ankrd24, Xrn1, Rock1, Stk24, Fubp3, Cop1, Med13,
Tomm20, Marchf5, Sypl1, Snx13, Ap1ar, Fhip2a, Nfatc3, Tmem181a, Pik3cb, Rad1, Mkln1, Socs4, Ubr7, Dhx9, Prmt3, Ro60, Ash1l, Ift54, Slk, Afg3l2, Esf1, Osbpl11, Hnrnpf, Cul3, Crybg3,
Kars1, Psmc1, Spast, Tes3-ps, Naf1, Dipk1a, Frg1, Efr3a, Kif16b, Agps, Ube2e1, Pafah1b1, Nrbp1, Lonrf3, Smarcc1, Srrd, Ppm1a, Nras, Tmed5, Yy1, Ocrl, Polr2b, Naa50, Ddx1, Xpr1,
Gtpbp8, Wapl, Pde12, Golph3, Fer, Lims1, Cltc, Cs, Gpn1, Dlat, Trmt6, Sec62, Eif2s1, Tyw3, Nin, Ap4e1, Ppp1cc, Purb, Ngly1, Fto, Pank3, Tstd2, Pds5b, Acap2, Ginm1,
Rpl7l1, Ube2q1, Dpm1, Spag9, Gspt1, Ube3a, Hivep2, Psen1, Hccs, Llph, Golm2, Arhgap35, Stag1, Atp11b, Usp10, Hapstr1, Dcaf12, Ttc33, Clock, Tcp1, Uba2, Paip1, Trip12, Eif4e3, Nkiras1,
Strn3, Calu, Wdr82, Ints13, Nup155, Hs2st1, Rtf1, Atl3, Elf1, Osgin2, Nudt14, Pwp1, 1700066M21Rik, Vdac2, Sh3glb1, Atg4a, Dek, Samd8, Rspry1, Sec22c, Cbll1, Zfand3, Plekha1, Kpna4, 1110004F10Rik,
Ccnc, 6030458C11Rik, Gmfb, Vps54, Stt3b, Ift57, Vapa, Ccser2, Cct8, Yes1, Esco1, Atp6ap2, Rab18, Eea1, Yap1, Rtl8b, Prpf40a, Man1a2, Cap1, Glo1, Coq10b, Csde1, Vti1a, Clip1, Rab11fip2,
Cmpk1, Rabep1, Itpripl2, Cdc40, Cnot1, Tab2, Pole3, Suz12, G3bp1, Ptdss1, Haus2, Nop14
